Organism: Homo sapiens
Source: Probes & Drugs

Targets (10):
- ALDH1A1 (aldehyde dehydrogenase 1 family member A1): biochemical pActivity 4.4
- HPGD (15-hydroxyprostaglandin dehydrogenase): biochemical pActivity 4.5
- KDM4E (lysine demethylase 4E): biochemical pActivity 4.6
- POLB (DNA polymerase beta): biochemical pActivity 4.4
- RAD52 (RAD52 DNA repair protein): biochemical pActivity 5.95
- KMT2A (lysine methyltransferase 2A): biochemical pActivity 4.5
- RORC (RAR related orphan receptor C): biochemical pActivity 4.95
- LMNA (lamin A/C): biochemical pActivity 4.65
- AMPC: biochemical pActivity 4.0
- MITF (melanocyte inducing transcription factor): cellular pActivity 5.24

Compound: BMH-22
